Organism: Homo sapiens
Source: miEAA, NPInter mature

microRNAs (9):
hsa-miR-93-3p, hsa-miR-3681-3p, hsa-miR-182-3p, hsa-miR-128-3p, hsa-miR-615-3p, hsa-miR-765, hsa-miR-4270, hsa-miR-1827, hsa-miR-216a-3p

microRNA set: RBM15B
